GO term: positive regulation of podocyte apoptotic process
Species: Rattus norvegicus
Database: Gene Ontology annotations
Description: Any process that activates or increases the frequency, rate or extent of glomerular visceral epithelial cell apoptotic process.
Identifier: GO:1904635
Synonyms: positive regulation of glomerular podocyte apoptotic process; positive regulation of glomerular visceral epithelial cell apoptotic process; up regulation of glomerular podocyte apoptotic process; up regulation of glomerular visceral epithelial cell apoptotic process; up regulation of podocyte apoptotic process; up-regulation of glomerular podocyte apoptotic process
Parent terms: is a positive regulation of epithelial cell apoptotic process; is a regulation of podocyte apoptotic process
Regulates: positively regulates podocyte apoptotic process
Aspect: biological process
Evidence codes: IEA electronic annotation; IMP mutant phenotype; ISO sequence orthology; ISS sequence or structural similarity

Genes annotated directly (3):
- Pla2r1 (phospholipase A2 receptor 1): involved in, IEA; ISO
- Ppargc1a (PPARG coactivator 1 alpha): involved in, IMP PMID:23692924
- Pla2g1b (phospholipase A2 group IB): involved in, ISS; ISO
